Organism: Homo sapiens
Source: ChEA3, GTEx co-expression library
Content: the 300 genes whose expression follows the factor's most closely across GTEx samples

Co-expressed genes (300):
ANO9, INAVA, ST14, F2RL1, TMEM45B, ZBTB7B, CHP2, LGALS3, STAP2, ADTRP, SMPDL3A, DQX1, GGT6, EFNA4, MAPK13, CBLC, ATP2C2, FXYD3, C1QTNF12, SCAMP2, ATP2C2-AS1, GUCY2C, KLF5, CORO2A, PLS1,
SPINT1, CLDN4, CDH17, MISP, SLC35F2, RNPEP, TMEM54, COXFA4L3, ANKRD40CL, LRRC19, PLEKHG6, SDCBP2, HSD11B2, VAV3, CLDN7, SH2D3A, GPA33, AOC1, EIF6, ISX, ARF6, CDX1, TUBAL3, DNM2, MARVELD3,
MYO5B, HHLA2, TM9SF4, SH3BP1, HEPACAM2, ADAT3, UGT1A10, VIL1, RNF43, PRSS8, RTCB, MST1R, PPP1R14D, KRT12, BCL10, CDCP1, CA12, PRR15, PHGR1, ATOH1, EPS8L3, EPCAM, ETHE1, BAK1, ZNF440,
BAIAP2L2, IL17RE, CDKN2B-AS1, KRT20, PLCB3, NHERF4, CDKN2B, ATP10B, TET3, FOXH1, CGN, CES2, TJP3, CLRN3, CDX2, DGKA, ESRP1, MUC13, MYO7B, HMGCR, CDH1, MUC2, KDM4A, TNFRSF11A, CYP4F12,
BEST2, LINC02313, CA13, URAD, PRELID3B, GSS, TMEM253, P2RY4, APH1A, KDF1, ARHGEF5, APPL2, C1orf210, SLC35A2, DOK4, FERMT1, PTBP3, SLC61A1, CRB3, C19orf33, GPR35, ENTPD8, SLC67A1, STK24, BTNL3,
ZDHHC5, RAPGEFL1, LGALS4, MROH3P, MACROH2A1, CLCA1, APEX2, AMMECR1, CASP6, ELL3, AGR3, AMN, PKP3, RCC2, LAD1, CWH43, ZG16, PTK6, B4GALT4, NIPAL1, ELMO3, SP6, SLC51B, ABHD17C, BCL2L15,
REEP4, MARK2, B3GALT5, NMRAL2P, GUCA2A, CHST5, CLDN23, SLC52A1, MGME1, IRF6, CDC42BPG, MYO1A, ACVR1B, SACK1B, CD2AP, KLF3, TUT7, STX19, APRT, SACK1E, TDP2, MVP, TRPM4, JUP, SF3B4,
LLGL2, SERPINB8, TMEM87B, TMIGD1, TMEM238, SCNN1B, KCTD5, TRAF3IP2, LINC02441, SQOR, TSPAN8, ARHGEF35, VAMP8, MYH14, LAMB3, SMIM31, DNMBP, TMEM131, SERINC2, MPDZ, CLN3, ARR3, TMEM102, LINC01133, MGAT4B,
LINC02000, ANO10, HOXB9, CDCA7, TRAF7, FAM110A, SIPA1L3, CLDN3, AP1M2, CANT1, RXFP4, PYY, CDHR5, FARP2, ETV3, SDC1, COL17A1, ASCL2, METRNL, SDR42E1, NHSL1, SLC39A4, HECTD3, HNRNPAB, UGT2A3,
TMEM41A, CRYBG1, ANKS4B, GALNT1, GCNT3, GSKIP, SLC37A1, SACK1G, WDR55, CCDC137, CHMP4C, HOXA-AS3, IL18, TLCD3A, STARD5, SLC67A1-AS, UGT2B17, RAB25, PTPRF, BTNL8, YTHDF2, BEST4, POF1B, TTC39B, LINC00640,
DOLPP1, ADORA2B, TUFT1, IL36R, TEN1, NHSL3, DNAAF9, DHX8, LTB4R2, SLC26A2, STXBP5, SACK1H, DEGS2, TRIM29, HOXA9, TFAP2A, PLA2G4F, SIRT6, TINAG, PERP, RAB38, TMEM154, HDGF, SLC15A1, CASP2,
SLC35A3, KLC3, LRBA, RPS6KB2, GNAI3, TFAP2C, CASP7, CARD14, ACSL5, PLEK2, USH1C, NECTIN4, PLIN3, SGPL1, CDHR1, CEACAM1, SLC26A3, RDH13, SACK1C, HES2, DSC3, IGSF9, GJB3, LRRC75A, IHH

Transcription factor: VDR (vitamin D receptor)
